GO term: polynucleotide 5'-hydroxyl-kinase activity
Species: Danio rerio
Database: Gene Ontology annotations
Description: Catalysis of the reaction: NTP + 5'-dephosphopolynucleotide = NDP + 5'-phosphopolynucleotide. The polynucleotide may be DNA or RNA.
Identifier: GO:0051731
Synonyms: 5'-dephosphopolynucleotide kinase activity; 5'-hydroxyl polynucleotide kinase activity; polynucleotide 5'-hydroxy-kinase activity; polynucleotide 5'-hydroxyl kinase (phosphorylating) activity
Parent terms: is a phosphotransferase activity, alcohol group as acceptor; is a nucleobase-containing compound kinase activity
Child terms with annotated genes: ATP-dependent polynucleotide 5'-hydroxyl-kinase activity (3)
Aspect: molecular function
Evidence codes: IBA biological aspect of ancestor; IEA electronic annotation

Genes annotated directly (2):
- clp1 (cleavage factor polyribonucleotide kinase subunit 1): enables, IEA; IBA
- nol9 (nucleolar protein 9): enables, IEA; IBA

Further genes annotated to more specific terms (1):
pnkp
